bed nucleus of the stria terminalis, medioseptal division
Mus musculus (genes given as human orthologs), Harmonizome dataset Allen Brain Atlas Adult Mouse Brain Tissue Gene Expression Profiles

Set type: tissue
Association: gene-tissue associations by differential expression of gene across tissues
Measurement: gene expression by in situ hybridization

High expression (989):
FGF6, TIFA, GDPD3, TCF3, RGS9BP, PHC3, ZSCAN20, GTSF1L, SGCD, RPS6KA2, SOX2, PCNA, SEM1, JAK1, FGFRL1, FAM185A, PRPF38A, MAGOHB, ZFYVE26, OR5I1, HMGB4, PIERCE2, HAS2, LGALS12, CCDC27,
DENND6A, S100A6, MEST, SERPINB9, CCNA2, SIX3, LMOD3, USP30, LONRF3, GLT6D1, ZNF778, PLCD3, FKBP10, PDGFRA, DCHS1, PNRC2, KLHL21, NUS1, XPR1, GOLGA7, MTM1, SF3B1, SOCS3, HOXA10, ITGA11,
RXFP3, MMP12, OR4M1, HPSE2, KDM5A, CWH43, HERC6, SH3GL3, ARHGAP27, ZNF394, GDF15, TP73, PTCHD3, LOC100506944, PHF13, KLHL7, C4orf33, POLQ, LRRC15, DSCAM, CNTLN, REG4, COP1, RXFP2, RNPEP,
TJAP1, ASIC3, MSRB3, SLC45A2, TMED1, SLC25A29, CPSF4, CAPN7, CD300LG, TRIQK, FOXM1, CTC1, SLC17A9, CPNE3, SYT4, OPTC, CHAC1, NRIP2, RFTN1, CIB4, E2F5, SRSF7, CD163, SH3BP5L, TCF21,
TARBP2, VWA5A, EED, CCL17, AKR1C3, SRD5A1, IFI44L, INTS14, CDK5RAP3, CXCR4, FREY1, NKAPD1, RHBG, GPR17, GNB3, NUP205, PHC1, SLC40A1, H3C15, LRRC10, EVPL, CASP6, WDCP, AGBL2, TEX22,
FNDC9, EXOSC6, EPPIN, ZBTB20, C6orf118, ZNF655, SLC35F4, PCDHA9, SLC15A4, TMEM240, PDS5B, FAM50A, PCED1B, ZNF280C, ZIC5, MST1, SGMS1, SARDH, PRDM1, GPR149, FANCL, SIRT1, P2RY2, TPO, KCNJ2,
OR51A7, WFDC9, ERAP1, PYY, TGDS, UBE2U, ZNF667, TLL2, SEC61A2, TRPC4, DCT, TBX2, WNT16, CSMD3, CD79B, FAM114A2, CES3, IRF8, GNA14, TP53INP1, ZNF839, TNFSF15, PROM1, CAPN6, WDR35,
MRM2, ZBTB14, TIA1, CERS4, DNAAF9, SAP130, CCDC6, C14orf180, RUNX2, VEZF1, GRM7, PCDHA11, BCAP29, LEO1, CASD1, IFT74, GTF2H3, ALDH18A1, PEX7, FUBP3, JAM3, FBXL18, ERG, AGBL3, POLD1,
ASB7, PRF1, APOBEC4, PLA2G4F, MARCHF7, ARHGAP23, FRAT1, PCDH11X, MRPL43, EEIG1, AGER, APOA1, SLC44A2, TOB1, POLL, PSAPL1, BTNL2, MED16, TEDC1, MAJIN, ANKRD22, AR, TEX56P, LRRC38, CRYZL1,
ATP1B4, DOP1A, DNTT, BLCAP, NEDD9, PLA2G3, RBM14, SIGIRR, TKTL1, XRRA1, HEXB, ZNF502, CHRNA2, NRP2, MED11, MYO1A, HAO2, EEF1D, PLAC8L1, WDHD1, CARTPT, LRTM1, BTG4, CLIC4, GRK5,
SFXN1, SFI1, NT5C1B, TIAL1, HAP1, CD300LB, WTIP, GABRG3, ZSWIM5, ATXN7L3B, MINDY4, IGSF23, SOX12, CPXM1, MRPS11, UNC79, MBD3L1, UQCC6, DCX, SPG21, ECEL1, BAG2, KCNK16, DRC4, ZC3H12D,
ACER2, RTL5, PALS2, USHBP1, CEP170, MSLN, MRPL50, ANKRD27, HACL1, ZNF518B, SESN3, SH3BP2, NPY2R, U2SURP, ITGAM, PILRA, IGSF5, USP29, C1QC, POU2F3, CFAP126, XIRP2, BRDT, SMURF2, SRSF11,
NEIL1, RNF186, PCDHA4, AGR2, USP37, LINS1, ASCL1, STK10, ELF1, SEMA4D, CEBPA, ACOX1, SRSF1, PLEKHG2, TXNDC2, TMEM179B, TRAPPC14, NEO1, KISS1R, SCN5A, CHSY3, OR51D1, SLC44A1, EPHX2, PUS7,
IL36A, HSPA13, CXCL17, PRG3, TSPAN4, C1orf52, ATRIP, NUDT7, MKNK1, CHST3, POT1, USF1, PPP1R14C, RABIF, MYRF, KLHL36, RALB, PGRMC1, SMG7, CPT1B, NCAPG2, PEX12, SUN5, NOM1, TMPRSS11E,
CECR2, GALNT2, MID2, SMYD1, TXNDC17, SLC23A3, NFATC3, ITGA10, PRPF40B, SCAF11, CSPG4, CCND2, MKRN3, GAD2, RPS2, GUCY2D, CEP68, BMP10, BRD1, CACNA2D3, GIMAP8, PCDHGA10, GML, ZSWIM7, NFRKB,
CEMIP2, NTS, SNCAIP, DOK2, RAD51B, PLXNB3, MAPKAPK5, BBOX1, ZFP82, DICER1, CD36, MAU2, DOCK10, CPSF7, PNMA2, TEN1, GNAT3, ODF1, ADCK5, NAA16, CYBB, FBXO47, SGSM1, C1QA, SIRAL2,
RMDN1, AMT, IL36R, RAPSN, CDC42EP2, ARHGEF39, ASB9, PIWIL2, TOP2A, NIPSNAP1, WSB1, OC90, BAZ1A, ARHGEF16, MEMO1, DBN1, GABRG1, PPAN, ERICH1, CIRBP, SLC32A1, PRIM1, GPC3, NT5E, RER1,
NUDT16, TTC12, TMC1, GAL3ST2, BPI, AWAT1, GPR22, STOX1, BTLA, AADACL4, NCOA5, CNIH4, TBC1D10C, GPR153, LRRC18, THAP4, SPHK2, ETNPPL, RCE1, ZMYM3, SLC38A10, FOXJ2, TYMS, UBE2Z, KANK1,
APOLD1, IFT140, GC, TRO, C11orf96, CNTROB, GNPNAT1, MTHFD2L, PTPRS, BMP4, CRH, GPR65, PTAFR, ZNF488, SLC5A8, XPO1, TMEFF2, DDX50, HDGFL3, SLC1A7, KLHL29, DNAAF6, PISD, LEFTY2, GSDMA,
ZDBF2, GMNC, CERS5, VPS72, NR2E1, SYT1, OR1M1, GAD1, ARHGAP4, WWC2, AQP8, HEXD, ALOX15, MAP3K1, PIK3IP1, TRHDE, RALGDS, NELL1, ZNF799, TRPV2, SERPINB2, CDC6, TBX6, C20orf141, TEX44,
SSBP4, LRRC2, CCDC15, ERBB4, TAS2R41, HORMAD1, PCDH8, SLC13A1, FBXL13, ATP13A5, TSLP, ORMDL1, WDR33, EFHC2, NRP1, LY9, PRMT1, SEC61G, SLC67A2, PENK, CRNKL1, SFPQ, GAN, CCDC169-SOHLH2, CBR4,
ADAM12, SBF2, NGFR, AOPEP, PKHD1, CRHR2, PEMT, RBM12B, RHBDL3, SP4, COL6A1, MESP1, TAS1R1, NMRAL1, GPR50, CEBPE, BIRC2, WT1, PNMA3, WDR43, WDR6, AUNIP, ZNF250, TBXT, PIK3C2G,
SP2, NHLRC3, ZBTB34, SAMD14, ALG14, MAP6D1, BARD1, NKTR, HNRNPH3, NTAQ1, TP53BP1, DNAI4, LYPD1, JUNB, SYT10, TRA2B, CEP63, OR7C1, NUP88, PPT1, URI1, RRM2, RPS23, DCP1B, CTRL,
DLL1, ZNRF4, IL17RD, FAM120C, PDLIM5, PIAS4, GUF1, PKHD1L1, UCN3, POSTN, ZBTB5, NLRC5, GART, TM7SF3, RSAD2, METTL2A, CPA5, FAM110A, RDH16, VSIG2, OIT3, SNTG1, ZFYVE21, CDC42EP5, HNRNPH1,
CHUK, RIBC2, EBF2, ANKRD45, COQ8B, NEU3, DYNC2LI1, TNFAIP2, ZFX, GBX1, AGBL5, ALCAM, FGF14, CCNC, KNL1, MTIF3, PSMG1, CCDC125, AICDA, GPR6, NRSN2, POPDC3, PPP6C, CAPN13, LANCL3,
GRIK1, IRGC, DBR1, CXADR, FHL1, SERTAD4, DLK1, NPRL3, GNAI2, LAMA3, ARMC12, LRRD1, UTP15, SERPINA12, RPS6KA4, TRIM21, CLEC4M, PTPRH, GPR20, CYYR1, MORN1, FAM81B, TP53, C1QTNF3, PLEKHA3,
TNFRSF10A, PEX3, WNT5A, EPM2AIP1, GP9, LRRIQ4, COX19, FBP2, ZNF689, HAUS6, GSTCD, ZNF267, PLXDC2, FCAMR, SERPINA1, PIANP, ASPM, COMMD2, MAGEL2, FAM234B, TM4SF20, PTBP1, TICAM1, EIF2AK4, PAXX,
GPR83, HTR4, MBNL1, MCAM, ZFR2, UGT2B17, ALG6, LTO1, C1QTNF7, MACO1, KIF20A, LPAR1, INSRR, ZNF879, MOSMO, PGM3, ACMSD, C14orf39, LHX6, MRTFB, CENPP, KIDINS220, GAREM1, SH3BGRL, GRPR,
EDAR, TMEM131L, MFSD2A, IDUA, CELSR3, MCHR1, GNG4, KLK12, INSYN2A, NOS3, MRGPRD, NPB, XRN1, CDRT4, BEX1, FAM53C, HJV, MYO15A, KLHL5, UCHL3, VSIR, ACSM5, MCM3, DRD1, F8,
AURKC, NTSR2, GPR146, ZCCHC12, LENG9, RNASET2, POLR1D, ADH5, BUB1B, CERS3, ADAM30, OR10A2, HPGDS, PUDP, TMEM215, PRC1, EVX1, SLC43A3, CST6, IGSF6, TRHR, HNRNPC, GRIK3, SEZ6L, MB,
SLC12A1, HELZ, LRRC19, RBM12, BBX, UBALD1, CLEC12A, NPHP3, MTA1, DNAH1, FSHR, RAPGEF3, KCNH6, GLG1, CYP2C9, DPEP2, OR51I2, TOX4, EXOC3L2, GPR55, NUP160, ACSF3, ZDHHC9, TBL3, NETO1,
GLOD4, TMPO, IGBP1, ARID3B, KLKB1, VGLL2, DYNC2H1, PAK4, KCTD20, CYP17A1, PALMD, POU3F2, AMIGO1, PCNX3, CKAP2, SENP1, FGFBP1, ADHFE1, TMEM175, CYBA, FAP, OR8H1, TAS2R4, NHERF1, GTPBP4,
CCDC138, AGBL1, TNRC6B, FGD5, UNC93A, GNB4, CEP152, CRISP2, C9orf85, PEG10, CLPP, CD300LF, C12orf60, SHMT1, HSD17B1, SACK1B, NMUR2, PIK3R5, CAPZA3, GREM1, HEATR1, MUC6, GLRA2, ALDOB, USP27X,
PTPRZ1, C19orf44, KCTD21, ESM1, UBE3A, HES5, PCDHGA12, RERG, ALDH1B1, SPIDR, IGFBPL1, RALYL, CLPB, ADGRG1, PHKA1, SOX11, ZBTB44, DONSON, ZWILCH, PABPN1, PTPN2, NFKB1, NEUROG3, POU3F4, CDK2,
ADGRF1, SZRD1, HYPK, STK11, FCN1, ARHGAP28, PGLS, SHISA7, RIC8B, ZFHX3, MCMDC2, CYP21A2, IL10RB, ZNF569, SLC16A5, SERAC1, IL17F, PTPDC1, XRN2, TAF1A, TROAP, RSBN1L, DRD3, ULK3, CDC42EP3,
INS, ZC3H14, SOX8, CDC14A, SERPINB13, UNC45B, CHMP4C, SETD4, PLA2G1B, PJVK, TAC1, CNGA4, STK26, RAB4B, VIT, ACIN1, CPSF4L, REV3L, ARID3A, CCSER1, CYP1A1, HEATR3, LOC646862, CNPY4, ZSCAN21,
GSTZ1, RIPOR2, BOC, MIXL1, DNAJC4, ERBIN, RBBP9, POLR2K, CD68, CLK1, ADAM17, ACVRL1, UTP18, ALG9, SPCS2, LPCAT1, GKAP1, SMC6, GPR101, AHCTF1, HPF1, RPP40, PHF5A, TULP3, DNTTIP2,
ADAMTS18, ANAPC5, BEX4, TENT2, PNISR, DOCK6, ISX, GFRA1, CTNNA3, WBP1, CCNB3, DBX2, IQCE, IST1, OSCP1, PFAS, NTPCR, RASGRP2, THBS3, LMO7, SLCO1B3, ABCB10, SCP2, HOXB4, GPX1,
CSRNP3, AKAP8L, SLF2, PKN2, ZNF287, ANTXR1, TMC2, FAM111A, PCDHA5, NAGK, PIGS, TRARG1, CHMP1B, TNFRSF14, SELENBP1, FXYD4, PDYN, HGH1, CAPS2, PFN4, KLHDC8B, TMEM54, OR4E2, MALT1, LBR,
SLC22A24, SPAG11B, ZNF296, RGS9, SNX31, MAN2C1, TMBIM4, ZSWIM6, DSC2, CASP4, ZNF462, ABCA13, WFS1, GPRASP3

Low expression (603):
RXFP4, CCL21, GTPBP3, STARD13, VNN1, TECRL, TMEM60, SCUBE3, PTGIR, PADI1, CHCHD5, NMNAT1, RBFA, REG1A, FRMPD1, COX10, CCDC178, AGXT2, OR4D6, TMEM217, GLMP, IGFN1, ALG1, KERA, EMILIN2,
ABCA5, GPAT2, MINPP1, MCM9, DDX56, MRPL18, CD96, ABCB6, TCF23, MARCHF2, CSNK2B, CIAPIN1, HDDC2, RNF185, ADAT2, RARA, ATP6V0A4, RSRC1, CCDC8, VPS18, SIAH3, ARL8B, OSGEPL1, B3GNT4, YOD1,
GLE1, PRPF8, URB2, ARSA, DRG2, COQ10A, MRPS24, CRTAM, MRPS2, FILIP1L, ERBB2, DAPK3, SLC30A3, TRDN, NUFIP2, HFM1, BFAR, GRAP2, CABP2, TSC22D2, LSMEM1, CENATAC, TM4SF4, TXNDC15, HOXD12,
PXMP4, GAL3ST4, UEVLD, LRRN4CL, YTHDF1, SMYD4, BCHE, ABCF1, HOGA1, IKBKB, MOSPD1, CASP14, TAX1BP1, UBE2F, PDE6C, OR6A2, LIFR, SMCR8, ARHGAP15, LYPLA2, TERB2, PARP14, CPEB1, RBMX, NAA20,
DIABLO, SLC28A2, FSTL3, FOXO4, DAB2IP, C1R, TMEM184C, SCFD2, LOC102723903, CSRNP1, PHPT1, SELENOT, GLRX2, SEC23A, BAIAP2L1, RTN4RL2, ITIH4, ORC6, DDX51, BCL2L11, DMGDH, BRCC3, CHMP2B, MGST3, ATP5MC1,
OTC, BTK, UBA3, PDE6B, DDX4, FOXH1, ADAM32, MME, TMEM221, RASL11B, EPG5, PAX5, SNX12, RBPMS2, SH3TC1, MEF2B, RHOH, AIFM1, KCTD14, KCNE2, STAP2, SNAP91, APBA1, SLCO4A1, TMEM9B,
RGS6, SCYL1, PRDX4, COX17, PPP2CA, COMMD5, ARHGEF28, PRXL2C, MOB1B, NOBOX, SLC20A1, SSU72, RGS19, DCUN1D1, RABL3, MELTF, SLC22A16, TEDC2, ETNK2, RIBC1, GPN2, CPN2, COQ6, LRRC66, CCR9,
METRNL, NFIC, BBOF1, YPEL5, ABLIM2, AIRE, CASTOR1, SPICE1, STAT1, GNA13, ASGR1, LRG1, WWP1, TBC1D22A, GDF9, SYNCRIP, GPR18, LIM2, NLRP10, TRIM25, CFAP276, ADAMTSL4, LRRC32, APLNR, MAD2L1BP,
CORO1A, TYK2, HPS6, NDUFB3, OR13D1, CHCT1, CGAS, IRF9, ZG16, FDXACB1, TMIGD1, COQ3, NUDT12, TANC1, ANTXR2, C1orf159, C2orf76, MRPS18B, CD70, DSN1, NLRP12, PDIA5, ZFP69, SH3BGRL2, GCM1,
PCDHB16, MS4A5, LRRIQ3, TSEN2, NECAB3, AOX1, C1orf35, RPUSD1, SNF8, SUN3, NDUFAF3, TELO2, TBC1D12, FNDC4, TAT, ZMAT5, LMAN2, IDI1, CARMIL2, RAD52, AGFG2, CXCR2, GPR119, FAM171A2, HHIPL2,
DNAI1, NCF1, TMEM128, TPGS1, TUBAL3, NOP53, FAM178B, CRLF1, KLC2, PGBD1, BCDIN3D, TP53BP2, CNTD1, RIPOR3, NUDT5, SPAM1, OR51I1, PDPN, PSMD2, TOMM40L, MPZ, TLX3, HSPB6, CCDC127, DCPS,
OLIG3, EDF1, SCEL, MDFIC, RBM46, SRP54, PAM16, TRIM29, PPM1B, PHLDA2, PMM1, DPYD, NIFK, ZBTB26, TRAPPC2, ANAPC13, SLC25A20, PI4K2B, PTGIS, PLAU, CCDC186, CYB5R1, FOXR2, FEM1A, MFSD6L,
TMEM165, RAB4A, ACOT4, ZNF638, SIRT5, DEXI, TDRD9, ZSCAN30, TERB1, MAFG, SEC11C, BRICD5, GUK1, DCPH1, SLC4A5, TMT1B, GNG3, ICAM4, ASB13, C1orf216, NFIB, FHIP1A, AKT1S1, FBXL9P, SFTPC,
STAB2, MFSD6, WDFY2, CYP2S1, AMDHD1, BRSK2, SLC10A3, ZFP2, AP4B1, RBM38, NAA15, P2RY1, TPP1, CELA2A, DCAF17, UBAP1, JAGN1, DRAM1, COXFA4L3, CELSR2, CMTM3, SLC9A4, KASH5, LUZP2, ARHGEF2,
IQUB, HAX1, KDM8, HELQ, BCL7B, DNASE1L1, MTCH2, SYAP1, CRIPT, SLC4A2, SCN1B, POLR2J, KLHL27, ZNF317, AKAP10, ASAH2, ANXA1, CHPF, ISM1, EMILIN3, WDR31, TRIM68, PIN1, RNF4, GXYLT2,
IL12A, CCDC13, FGB, MINDY1, ANKRD49, GORAB, EML4, SPON2, SULT1B1, GALE, TAPT1, MRPS25, OOSP2, MDGA1, ANKMY1, JMJD4, VTI1A, WARS1, DQX1, ADIPOR1, HDHD3, ZNF691, BCL2L12, SYTL1, PELI3,
PLK1, IFNA4, SERPINA6, FMC1, GDI2, AP1M1, GSR, MBLAC2, LARP6, PRSS38, DOCK8, CSNK1G3, EIF5B, FREM1, MAP1LC3A, ARL14EP, AGTR1, LRP3, SIGLEC9, TMEM106A, DUOXA2, HMBOX1, SLC26A6, DRAM2, PLAA,
C12orf42, SLU7, TRIM14, HMOX2, FAM78A, NKAIN1, HMGCLL1, DPH6, IL5, GDF11, TM2D1, TEX261, CLEC4F, APLF, STK31, NIPBL, ADPRHL1, SI, SYVN1, LRRCC1, EVC2, BMP15, NAA60, WNT8B, DHX38,
CDV3, LSR, ACADL, CD177, DHX16, CCNG1, MAPKAPK3, QRFPR, WDR18, APOA4, CLDN23, LOC100129361, GBF1, ZNF672, UNC50, AFF1, GCGR, KPNA1, ZDHHC8, POLE3, CFAP119, SERF2, ZBTB48, SLC6A14, GOLPH3L,
PGAP6, RAB11FIP5, RBM48, PUS10, CARNS1, ATG7, ABCC1, STK39, ZNF260, C8B, CFL1, CRPPA, SELENOV, POC5, TMEM205, APOBEC2, PRR29, APEX1, NUP54, ARHGAP22, MLXIPL, MYADM, FITM2, BBLN, ROBO2,
PRMT7, KIF13B, FGL2, UMOD, IL12B, CFD, RTN2, TNPO2, MANBA, SNAP23, CCDC22, CPN1, PLEKHO1, ROR1, KCNN4, MEP1A, SAMM50, DUS1L, KCNB2, MRPL53, ST3GAL5, ENO1, INA, IP6K3, EFR3B,
MMAA, GRIPAP1, NVL, MAP3K13, GALK2, THG1L, STXBP1, TOMM22, FOXN2, ADGRA2, MINDY3, SALL2, TMEM71, IFI16, FKBP2, GPR157, ARMCX3, HMCN1, RNF7, ZNF473, SACK1H, SMG6, CYP2E1, BNIP1, NOX3,
GOLT1A, PPP2R3C, RHBDF2, ATG2A, ZNF8, GLRX3, PIP5K1C, COXFA4, PLIN5, MYADML2, PSPH, OLFM1, ZDHHC3, FBXO16, CBY2, RUBCNL, KPNA3, FEZF2, HS6ST1, DDX1, TPT1, ABCD4, DOCK3, VAV2, TIMM10B,
SERINC3, MYO7A, SH3GL2, ZNF800, RAP1GAP2, B9D2, ACOX2, PAQR9, ACADVL, NUCB1, SLC4A8, SIX1, MRPS18A, CCDC77, UGGT1, PUM3, PRRG2, SVOPL, ALDH7A1, ZNF354A, PKLR, SORT1, NCAPD2, ATP6V1H, LYNX1,
PSMB3, COMMD1, GPR87
